# resistance to chemicals: normal (boric acid)

Organism: Saccharomyces cerevisiae S288C
Source: Saccharomyces Genome Database phenotype annotations

Genes whose perturbation gives this phenotype (2):
- AMF1 (Amf1p): null, classical genetics PMID:21621519
- ATR2 (Atr2p): null, classical genetics PMID:21621519

Parent terms: is a resistance to chemicals: normal
